# regulation of hormone secretion

Organism: Bos taurus
Source: Gene Ontology annotations
Aspect: biological process
Evidence codes: IBA biological aspect of ancestor; IEA electronic annotation; ISS sequence or structural similarity

Any process that modulates the frequency, rate or extent of the regulated release of a hormone from a cell.

Genes annotated directly (3):
- ANXA1 (annexin A1): involved in, IEA; ISS
- HTR1A (5-hydroxytryptamine receptor 1A): involved in, IEA
- SCG5 (secretogranin V): involved in, IBA; IEA

Further genes annotated to more specific terms (95):
- G6PC2 (glucose-6-phosphatase catalytic subunit 2)
- A0AAA9SBU1
- DRD2 (dopamine receptor D2)
- ADCY5 (adenylate cyclase 5)
- CYP19A1 (cytochrome P450 family 19 subfamily A member 1)
- ADRA2A (adrenoceptor alpha 2A)
- INS (insulin)
- CACNA2D1 (calcium voltage-gated channel auxiliary subunit alpha2delta 1)
- TNFSF11 (TNF superfamily member 11)
- C1QTNF3 (C1q and TNF related 3)
- IL6 (interleukin 6)
- ABCC8 (ATP binding cassette subfamily C member 8)
- SYT7 (synaptotagmin 7)
- CLOCK (clock circadian regulator)
- MCU (mitochondrial calcium uniporter)
- SELENOT (selenoprotein T)
- INHBB (inhibin subunit beta B)
- CHGA (chromogranin A)
- PDX1 (pancreatic and duodenal homeobox 1)
- FKBP1B (FKBP prolyl isomerase 1B)
- GHRH (growth hormone releasing hormone)
- MLXIPL (MLX interacting protein like)
- CRH (corticotropin releasing hormone)
- IRS1 (insulin receptor substrate 1)
- GNAQ (G protein subunit alpha q)
- RFX6 (regulatory factor X6)
- UCN3 (urocortin 3)
- PICK1 (protein interacting with PRKCA 1)
- NR1D1 (nuclear receptor subfamily 1 group D member 1)
- NNAT (neuronatin)
- SLC9B2 (solute carrier family 9 member B2)
- GRP (gastrin releasing peptide)
- NMB (neuromedin B)
- GPER1 (G protein-coupled estrogen receptor 1)
- GCK (glucokinase)
- GJA1 (gap junction protein alpha 1)
- VAMP8 (vesicle associated membrane protein 8)
- BLK (BLK proto-oncogene, Src family tyrosine kinase)
- ZC3H11A (zinc finger CCCH-type containing 11A)
- SCT (secretin)
- FGG (fibrinogen gamma chain)
- SSTR5 (somatostatin receptor 5)
- LEP (leptin)
- ABCA12 (ATP binding cassette subfamily A member 12)
- MTERF4 (mitochondrial transcription termination factor 4)
- GHRL (ghrelin and obestatin prepropeptide)
- BRSK2 (BR serine/threonine kinase 2)
- GDF9 (growth differentiation factor 9)
- INHA (inhibin subunit alpha)
- HNF4A (hepatocyte nuclear factor 4 alpha)
- CDK16 (cyclin dependent kinase 16)
- GH1 (growth hormone 1)
- PIM3 (Pim-3 proto-oncogene, serine/threonine kinase)
- KCNK9 (potassium two pore domain channel subfamily K member 9)
- TRPM5 (transient receptor potential cation channel subfamily M member 5)
- EDN1 (endothelin 1)
- CRY1 (cryptochrome circadian regulator 1)
- ADCYAP1 (adenylate cyclase activating polypeptide 1)
- RAC1 (Rac family small GTPase 1)
- SRRM3 (serine/arginine repetitive matrix 3)
- GCG (glucagon)
- IRS2 (insulin receptor substrate 2)
- IL1B (interleukin 1 beta)
- CELA2 (chymotrypsin like elastase 2)
- NKX3-1 (NK3 homeobox 1)
- NR1H4 (nuclear receptor subfamily 1 group H member 4)
- CCL5 (C-C motif chemokine ligand 5)
- SIRT4 (sirtuin 4)
- FOXO1 (forkhead box O1)
- TFR2 (transferrin receptor 2)
- GALR1 (galanin receptor 1)
- IFNG (interferon gamma)
- CRY2 (cryptochrome circadian regulator 2)
- GIP (gastric inhibitory polypeptide)
- NPVF (neuropeptide VF precursor)
- MTNR1B (melatonin receptor 1B)
- CACNG4 (calcium voltage-gated channel auxiliary subunit gamma 4)
- ALOX5 (arachidonate 5-lipoxygenase)
- NLGN2 (neuroligin 2)
- CRHR1 (corticotropin releasing hormone receptor 1)
- ADCY8 (adenylate cyclase 8)
- SLC25A22 (solute carrier family 25 member 22)
- UQCC2 (ubiquinol-cytochrome c reductase complex assembly factor 2)
- NEUROD1 (neuronal differentiation 1)
- BAIAP3 (BAI1 associated protein 3)
- SPP1 (secreted phosphoprotein 1)
- A0A3Q1MJG2
- EFNA5 (ephrin A5)
- CSN1S1 (casein alpha s1)
- GPLD1 (glycosylphosphatidylinositol specific phospholipase D1)
- CHD7 (chromodomain helicase DNA binding protein 7)
- KCNB1 (potassium voltage-gated channel subfamily B member 1)
- PLA2G3 (phospholipase A2 group III)
- INHBA (inhibin subunit beta A)
- PPP3CB (protein phosphatase 3 catalytic subunit beta)

Identifier: GO:0046883
Parent terms: is a regulation of cell communication; is a regulation of hormone levels; is a regulation of signaling; is a regulation of secretion by cell
Regulates: regulates hormone secretion
Child terms with annotated genes: regulation of gonadotropin secretion (6); positive regulation of hormone secretion (49); negative regulation of hormone secretion (20); regulation of adiponectin secretion (1); regulation of peptide hormone secretion (75); regulation of histamine secretion by mast cell (2); regulation of steroid hormone secretion (11); regulation of androstenedione secretion (1); regulation of testosterone secretion (2)
